Organism: Canis lupus familiaris
Source: Gene Ontology annotations
Aspect: molecular function
Evidence codes: IBA biological aspect of ancestor; IEA electronic annotation

Genes annotated directly: enables, IBA; IEA (4):
- PRKAG1 (protein kinase AMP-activated non-catalytic subunit gamma 1)
- APRT (adenine phosphoribosyltransferase)
- PRKAG3 (protein kinase AMP-activated non-catalytic subunit gamma 3)
- PRKAG2 (protein kinase AMP-activated non-catalytic subunit gamma 2)

Genes annotated directly: enables, IEA (8):
- A0A8I3PH64
- A0A8I3RUN5
- ACSS1 (acyl-CoA synthetase short chain family member 1)
- AK8 (adenylate kinase 8)
- PFKL (phosphofructokinase, liver type)
- PFKM (phosphofructokinase, muscle)
- PFKP (phosphofructokinase, platelet)
- PYGL (glycogen phosphorylase L)

GO term: AMP binding
Binding to AMP, adenosine monophosphate.
Identifier: GO:0016208
Parent terms: is a adenyl ribonucleotide binding; is a anion binding; is a cation binding
